GO term: determination of dorsal identity
Species: Macaca mulatta
Database: Gene Ontology annotations
Description: Determination of the identity of part of an organism or organ where those parts are of the type that occur in the dorsal region. Identity is considered to be the aggregate of characteristics by which a structure is recognized.
Identifier: GO:0048263
Parent terms: is a dorsal/ventral pattern formation; part of determination of dorsal/ventral asymmetry
Aspect: biological process
Evidence codes: IEA electronic annotation

Genes annotated directly (3):
- CER1 (cerberus 1, DAN family BMP antagonist): involved in, IEA
- GREM2 (gremlin 2, DAN family BMP antagonist): involved in, IEA
- GREM1 (gremlin 1, DAN family BMP antagonist): involved in, IEA
